Curated Gene Ontology annotations of one organism
Evidence codes: EXP inferred from experiment; IDA direct assay; IPI physical interaction; ISS sequence or structural similarity

cytoplasm (cellular component, GO:0005737)
- RPL5A (Large ribosomal subunit protein uL18): located in, ISS
- P85200 (26S proteasome regulatory subunit 6B homolog): located in, ISS

endoplasmic reticulum membrane (cellular component, GO:0005789)
- GAO (Germacrene A hydroxylase): located in, ISS

glyoxysome (cellular component, GO:0009514)
- P20699 (Isocitrate lyase): located in, ISS

mitochondrial inner membrane (cellular component, GO:0005743)
- COX3 (Cytochrome c oxidase subunit 3): located in, ISS

nucleus (cellular component, GO:0005634)
- RPL5A: located in, ISS
- P85200: located in, ISS

peroxisomal matrix (cellular component, GO:0005782)
- P45739 (Catalase): located in, ISS

(+)-delta-cadinene synthase activity (molecular function, GO:0047461)
- CS (Alpha-copaene synthase): enables, IDA PMID:19580670

alpha-copaene synthase activity (molecular function, GO:0102877)
- CS: enables, IDA PMID:19580670

alpha-humulene synthase activity (molecular function, GO:0080017)
- CS: enables, IDA PMID:19580670

cytochrome-c oxidase activity (molecular function, GO:0004129)
- COX3: enables, ISS

endopeptidase inhibitor activity (molecular function, GO:0004866)
- sfti1 (Trypsin inhibitor 1): enables, IDA PMID:11944892

eupatolide synthase activity (molecular function, GO:0106244)
- CYP71DD6 (Eupatolide synthase): enables, IDA PMID:29758164

germacrene A acid 8beta-hydroxylase activity (molecular function, GO:0102614)
- CYP71BL1 (Germacrene A acid 8-beta-hydroxylase): enables, IDA PMID:29758164; enables, IDA PMID:21515683

germacrene A hydroxylase activity (molecular function, GO:0106223)
- GAO: enables, IDA PMID:20351109

germacrene-A synthase activity (molecular function, GO:0034005)
- GAS1 (Germacrene A synthase 1): enables, IDA PMID:19580670
- GAS2 (Germacrene A synthase 2): enables, IDA PMID:19580670

isocitrate lyase activity (molecular function, GO:0004451)
- P20699: enables, ISS

oxidoreductase activity, acting on paired donors, with oxidation of a pair of donors resulting in the reduction of molecular oxygen to two molecules of water (molecular function, GO:0016717)
- FAD7 (sn-2 acyl-lipid omega-3 desaturase (ferredoxin), chloroplastic): enables, IDA PMID:17064923

phenylalanine ammonia-lyase activity (molecular function, GO:0045548)
- PAL (Phenylalanine ammonia-lyase): enables, ISS

protease binding (molecular function, GO:0002020)
- sfti1: enables, IDA PMID:11944892

protein binding (molecular function, GO:0005515)
- iaa27 (Auxin-responsive protein): enables, IPI with UniProtKB:Q84YG9 PMID:21115822
- Q84YG9 (Heat stress transcription factor): enables, IPI with UniProtKB:E7AJF8 PMID:21115822

protein serine kinase activity (molecular function, GO:0106310)
- P85193 (Putative serine/threonine-protein kinase): enables, ISS

serine-type endopeptidase inhibitor activity (molecular function, GO:0004867)
- sfti1: enables, IDA PMID:10390350

sn-2 acyl-lipid omega-3 desaturase (ferredoxin) activity (molecular function, GO:0102993)
- FAD7: enables, EXP PMID:17064923

sesquiterpene biosynthetic process (biological process, GO:0051762)
- GAO: involved in, IDA PMID:20351109
- CS: involved in, IDA PMID:19580670
- GAS1: involved in, IDA PMID:19580670
- GAS2: involved in, IDA PMID:19580670
- CYP71DD6: involved in, IDA PMID:29758164
- CYP71BL1: involved in, IDA PMID:21515683

unsaturated fatty acid biosynthetic process (biological process, GO:0006636)
- FAD7: involved in, IDA PMID:17064923

Organism: Helianthus annuus
